GUSB (Homo sapiens): relations recorded in curated interaction databases

GUSB interacts with A2M (IntAct) [PMID 17174955]; ACTB (IntAct) [PMID 17174955]; ADAMTS4 (BioGRID) [PMID 33961781]; ALPG (BioGRID) [PMID 33961781]; ALPP (IntAct/BioGRID) [PMID 17174955, 33961781]; APOD (IntAct) [PMID 17174955]; ARL8B (IntAct) [PMID 17174955]; ASAH1 (IntAct) [PMID 17174955]; ATG9A (BioGRID) [PMID 34369648]; ATP5F1A (IntAct) [PMID 17174955]; ATP5F1B (IntAct) [PMID 17174955]; ATP6V0D1 (IntAct) [PMID 17174955]; ATP6V1A (IntAct) [PMID 17174955]; ATP6V1B2 (IntAct) [PMID 17174955]; AZU1 (IntAct) [PMID 17174955]; BCAN (BioGRID) [PMID 33961781]; BCAR1 (BioGRID) [PMID 33001583]; BTNL2 (BioGRID) [PMID 33961781]; C1QB (BioGRID) [PMID 33961781]; C1QTNF9B (BioGRID) [PMID 33961781]; C1orf54 (BioGRID) [PMID 33961781]; CANX (IntAct/BioGRID) [PMID 29568061]; CAPN6 (IntAct) [PMID 17174955]; CBLN4 (BioGRID) [PMID 33961781]; CDHR4 (BioGRID) [PMID 33961781].
GUSB interacts with CDK4 (IntAct/BioGRID) [PMID 26186194, 28514442, 32707033, 33961781]; CEACAM8 (BioGRID) [PMID 33961781]; CES1 (BioGRID/HPRD) [PMID 10562416]; CFC1 (BioGRID) [PMID 33961781]; CKMT1A (IntAct) [PMID 17174955]; CKMT1B (IntAct) [PMID 17174955]; CPOX (BioGRID) [PMID 35831314]; CTSG (IntAct) [PMID 17174955]; CYP11A1 (IntAct) [PMID 17174955]; CYP19A1 (IntAct) [PMID 17174955]; DDOST (IntAct) [PMID 17174955]; DLST (IntAct) [PMID 17174955]; DNAJC3 (BioGRID) [PMID 33957083]; DPEP2 (BioGRID) [PMID 33961781]; ECEL1 (BioGRID) [PMID 33961781]; EDN3 (BioGRID) [PMID 33961781]; ELSPBP1 (BioGRID) [PMID 33961781]; FAHD1 (BioGRID) [PMID 26344197]; FBXO2 (BioGRID) [PMID 33961781]; FBXO6 (IntAct/BioGRID) [PMID 22268729, 30833792]; FIBIN (BioGRID) [PMID 33961781]; GAPDH (IntAct) [PMID 17174955]; GBA1 (IntAct) [PMID 17174955]; GGH (BioGRID) [PMID 33961781]; GIT2 (IntAct/BioGRID) [PMID 21988832].
GUSB interacts with GLB1 (IntAct) [PMID 17174955]; GPIHBP1 (BioGRID) [PMID 33961781]; HNF4A (BIND) [PMID 14988562]; HOXA3 (IntAct/BioGRID) [PMID 28514442, 33961781]; HSCB (IntAct/BioGRID) [PMID 28380382]; HSPA5 (IntAct) [PMID 17174955]; HSPD1 (IntAct) [PMID 17174955]; IDS (IntAct/BioGRID) [PMID 26186194, 28514442, 33961781]; IGLL5 (BioGRID) [PMID 33961781]; IL5RA (BioGRID) [PMID 33961781]; ISLR (BioGRID) [PMID 33961781]; KLK15 (BioGRID) [PMID 33961781]; LILRA5 (BioGRID) [PMID 33961781]; LRRK2 (IntAct) [PMID 23455607]; LY6H (BioGRID) [PMID 33961781]; LY86 (BioGRID) [PMID 33961781]; LY9 (BioGRID) [PMID 33961781]; LYZL1 (BioGRID) [PMID 33961781]; MAOA (IntAct) [PMID 17174955]; MFAP4 (BioGRID) [PMID 33961781]; MPO (IntAct) [PMID 17174955]; NCR3 (BioGRID) [PMID 33961781]; NXPH3 (BioGRID) [PMID 33961781]; PDGFRA (BioGRID) [PMID 33961781]; PDIA4 (BioGRID) [PMID 34079125].
GUSB interacts with PLEKHA4 (BioGRID) [PMID 31091453]; PMEL (IntAct/BioGRID) [PMID 28514442, 33961781]; PRG2 (BioGRID) [PMID 33961781]; PRKACA (HPRD) [PMID 2833520]; PRTN3 (IntAct) [PMID 17174955]; RLN1 (BioGRID) [PMID 33961781]; SCARB2 (IntAct) [PMID 17174955]; SCGB2A2 (BioGRID) [PMID 33961781]; SDF2L1 (BioGRID) [PMID 33961781]; SH2D3A (BioGRID) [PMID 33961781]; SIRPD (BioGRID) [PMID 33961781]; SLC25A5 (IntAct) [PMID 17174955]; SLC25A6 (IntAct) [PMID 17174955]; SLURP1 (BioGRID) [PMID 33961781]; STS (IntAct) [PMID 17174955]; TAFAZZIN (BioGRID) [PMID 26186194, 33961781]; TCTN1 (BioGRID) [PMID 33961781]; TGOLN2 (BioGRID) [PMID 35696571]; TMEM106B (BioGRID) [PMID 33545068]; TMEM192 (BioGRID) [PMID 33545068]; TMEM25 (BioGRID) [PMID 26186194, 33961781]; TMEM87A (BioGRID) [PMID 33961781]; TPP1 (IntAct) [PMID 17174955]; TRGV3 (BioGRID) [PMID 33961781]; TRIM67 (BioGRID) [PMID 36215168].
GUSB interacts with UGT1A10 (BioGRID) [PMID 33961781]; VDAC1 (IntAct) [PMID 17174955]; VRK1 (BioGRID) [PMID 33961781]; ZBTB42 (BioGRID) [PMID 33961781].